# ZNF721 (zinc finger protein 721)

Organism: Homo sapiens
Source: ChEA3 tissue library, innate immunity
Content: genes co-expressed with the factor in samples of this tissue

Co-expressed genes (300):
CYP2U1, BPTF, CEP162, ELOVL4, PUM1, SBNO1, STAG1, LMTK2, PCDH19, TINCR, CFAP20, AFF4, EIF3A, CAMSAP3, HMGB1P20, NPY1R, ZNF322, CUL3, NAALAD2, MEX3C, POLR2A, INTS2, FUBP1, PCF11, CFAP210,
ENTPD3, RMND5A, KANSL1, TRIM75, HRK, MRPS31P2, DNAJA1, RSRC2, KCTD8, ATF7IP, ANKRD31, FGF2, FNDC7, NUTM2F, BEND3P3, MYH2, YTHDC1, GOLGA6A, DNAH10, SLC6A15, RNASEH1P1, CRKL, RRN3, METAP2, HSPA4,
HNRNPH3, EIF4A2, PARD6G, RPSAP44, WASHC2A, TNFRSF10D, KRTAP5-1, SLMAP, ZBTB11, NPM1, TPTE2, WNT11, RP11-35N6.6, SNAPC1, IRS4, CFAP53, FOXJ1, SPPL3, HSD11B2, IMPG1, UBR5, RAI2, ARID4B, RP11-104H15.12, PIWIL2,
KLHL24, CREBRF, HSP90AB2P, AC006486.9, PCDHAC1, KIDINS220, TUFT1, PTP4A2P1, HSFY3P, TNRC6C, JMY, TRIM64, UPF2, ASH1L, KLHL15, ARHGAP12, ZNF644, TRIM64EP, EDA2R, RP11-2C24.5, MKRN3, LVRN, NPM1P39, WASHC2C, HAUS6,
TTC41P, PPM1D, TRA2A, GHC-602D8.2, TEKT1, NAA16, HNRNPCP1, PKD1L3, ARL5AP3, RNMT, OTUD3, ZNF253, GAGE10, SON, LIN52, HNRNPH1, EPC1, FXR1, CSPP1, YTHDF3, PLK2, NPIPB6, RPS15AP36, SOST, RCHY1,
MRPS15P1, SCAF8, SSXP10, OOSP1, RP11-849F2.7, SLC25A52, NUCLEOLIN, C1orf116, WDR19, SNIP1, SRSF10, RBM24, GLYR1, BDP1, SOCS5, SLTM, ZKSCAN8P2, SFPQ, ESF1, CDKL4, YTHDF1, IL31, EFNA3, RSPH4A, PPP4R3A,
KAT6A, ALS2, NPIPB7, TACR3, ZC3H18, KRTAP5-2, LRRC37B, DLX2, HOXC13, COX11P1, SRD5A2, FBXW7, BHLHA15, RRP15, RP11-69M1.4, LNP1, LGR5, CHD2, LARP4, POU1F1, AC010731.4, UBR1, GOLGA6B, TTC36, GET4,
SPDYA, MATCAP2, HOOK1, ERCC6L2, MYH1, HAO2, SMC4, ARMH4, TNRC6A, RRAGB, EPHA4, FNIP1, ATG14, SCAND3, UCP1, TET3, EFNA2, RPL23AP80, ANKRD26P1, TIGD3, ZDBF2, WDR47, MED1, MAP7D2, ZNF207,
SPART, MBTD1, JPH1, ADAMTS20, SLC25A31, GRIN2C, HNRNPM, TPRX2, SREK1, CEP85L, UBFD1, OIT3, PDZK1, YBX1P2, C2orf66, PCDHA12, MAP3K19, MIER3, SCML2, FAM168B, HSP90AB1, KRT18P17, KIAA0753, GPRC5C, VXN,
PPP1R3F, KMT2A, FUBP3, SLC8A2, CTD-2666L21.1, DMPK, BAAT, PLA2G12B, RBBP5, KRT8P11, OR6E1P, OVOL3, RP11-50D9.4, MAGEA6, RCOR3, OLFM5P, LRRC66, DHX36, RP13-33H18.1, HELZ, IQCJ-SCHIP1, ATAD5, MEX3B, GPR62, AC019097.7,
SYNRG, AP000648.6, HSPH1, RP11-358N4.6, USP7, TMEM151B, IKZF5, SLC25A20P1, CFAP43, CLDN2, AC018804.6, PRPF38A, ZRANB1, CTRB2, TNXB, UBXN7, PTCH1, DDX3X, LEMD3, RRAS2, PWWP3B, SIRT1, RANP4, RP11-131O15.2, PHF24,
PPIL4, TOGARAM1, PHIP, HSP90AA1, ERAS, KMT5B, SMC3, SET, CHD1, VIRMA, DNAJC6, CNOT6, LZTFL1, ZNF507, GAL3ST1, CCNT1, ELAVL3, PPIG, RYR2, MYO6, PREPL, GKAP1, SRSF1, SH3BGRL2, ARSK
